Signature: Lung_not_cancer_Francis09_98genes
Species: Homo sapiens
Database: GeneSigDB
Description: SuppTable 2: Genes differentially expressed between mild and moderate emphysema patients \Y\" indicates that the probes have been represented in Affymetrix HG U133A microarray chip"
Tissue: Lung not cancer
Study organism: Human
Platform: multiple platforms
Source paper: PMID 19723343, SuppTable21

Genes (81):
- NEDD4 (NEDD4 E3 ubiquitin protein ligase)
- HTN3 (histatin 3)
- CYP21A2 (cytochrome P450 family 21 subfamily A member 2)
- ARPP19 (cAMP regulated phosphoprotein 19)
- KIAA1549 (KIAA1549)
- SNX8 (sorting nexin 8)
- CAMK2B (calcium/calmodulin dependent protein kinase II beta)
- S100A14 (S100 calcium binding protein A14)
- SNAP47 (synaptosome associated protein 47)
- KLHDC8A (kelch domain containing 8A)
- CES5A (carboxylesterase 5A)
- PHF19 (PHD finger protein 19)
- HSD11B1 (hydroxysteroid 11-beta dehydrogenase 1)
- PPP4R1L (protein phosphatase 4 regulatory subunit 1 like (pseudogene))
- MRPL58 (mitochondrial ribosomal protein L58)
- DMKN (dermokine)
- TBX3 (T-box transcription factor 3)
- TASOR2 (transcription activation suppressor family member 2)
- MGLL (monoglyceride lipase)
- IL3RA (interleukin 3 receptor subunit alpha)
- GFRA1 (GDNF family receptor alpha 1)
- PM20D1 (peptidase M20 domain containing 1)
- TRAF3IP2 (TRAF3 interacting protein 2)
- CTF1 (cardiotrophin 1)
- NAP1L5 (nucleosome assembly protein 1 like 5)
- BTBD9 (BTB domain containing 9)
- FSCB (fibrous sheath CABYR binding protein)
- UBE2K (ubiquitin conjugating enzyme E2 K)
- RAB11FIP2 (RAB11 family interacting protein 2)
- MYO10 (myosin X)
- SIPA1 (signal-induced proliferation-associated 1)
- COL6A3 (collagen type VI alpha 3 chain)
- SCGB3A2 (secretoglobin family 3A member 2)
- WDR44 (WD repeat domain 44)
- AK5 (adenylate kinase 5)
- DOCK2 (dedicator of cytokinesis 2)
- PLA2G2A (phospholipase A2 group IIA)
- KRTAP4-2 (keratin associated protein 4-2)
- UNC79 (unc-79 subunit of NALCN channel complex)
- PPA2 (inorganic pyrophosphatase 2)
- STRIP1 (striatin interacting protein 1)
- ZNHIT6 (zinc finger HIT-type containing 6)
- SERBP1 (SERPINE1 mRNA binding protein 1)
- LEPR (leptin receptor)
- SLC6A16 (solute carrier family 6 member 16)
- GNS (glucosamine (N-acetyl)-6-sulfatase)
- ANXA13 (annexin A13)
- SAMSN1 (SAM domain, SH3 domain and nuclear localization signals 1)
- LAD1 (ladinin 1)
- ANKRD46 (ankyrin repeat domain 46)
- PIGR (polymeric immunoglobulin receptor)
- LYSMD3 (LysM domain containing 3)
- ZNF552 (zinc finger protein 552)
- SRGAP1 (SLIT-ROBO Rho GTPase activating protein 1)
- TNS1 (tensin 1)
- KRT9 (keratin 9)
- PEX13 (peroxisomal biogenesis factor 13)
- FBXO38 (F-box protein 38)
- PWWP2B (PWWP domain containing 2B)
- NRN1 (neuritin 1)
- DIS3L (DIS3 like exosome 3'-5' exoribonuclease)
- KLKB1 (kallikrein B1)
- IQCF3 (IQ motif containing F3)
- MAP10 (microtubule associated protein 10)
- SRP54 (signal recognition particle 54)
- DPP3 (dipeptidyl peptidase 3)
- SERPINF1 (serpin family F member 1)
- TRIM54 (tripartite motif containing 54)
- CDH8 (cadherin 8)
- AC093799.1
- PDE12 (phosphodiesterase 12)
- PCYT1A (phosphate cytidylyltransferase 1A, choline)
- CDKN2A (cyclin dependent kinase inhibitor 2A)
- DOLK (dolichol kinase)
- PLSCR1 (phospholipid scramblase 1)
- TTK (TTK protein kinase)
- ENOSF1 (enolase superfamily member 1)
- GSTM3 (glutathione S-transferase mu 3)
- MIDEAS (mitotic deacetylase associated SANT domain protein)
- DSE (dermatan sulfate epimerase)
- SDC4 (syndecan 4)
